Kinase: EIF2AK2 (eukaryotic translation initiation factor 2 alpha kinase 2)
Species: Homo sapiens
Database: KEA3, ARCHS4.coexp library
Content: genes co-expressed with the kinase across public RNA-seq samples

Co-expressed genes (300):
ACAP2, ACTR2, ACTR3, ADAR, AFF1, AFF4, AHCTF1, AHNAK, AHR, AKAP11, ANKRD33B, APOBEC3A, APOL6, ARHGEF12, ASCC3, ASH1L, ASXL2, ATM, ATP11B, ATP9B, ATXN1, ATXN7, B4GALT5, BATF2, BAZ1A,
BCLAF1, BIRC6, BLOC1S6, BLTP1, BMAL2, BRI3BP, CANX, CAST, CD274, CD2AP, CD80, CDK12, CEP350, CFLAR, CHD8, CLTC, CMPK2, CMTR1, CNOT1, CPSF2, CRYBG1, CXCL10, DDHD1, DDX17, DDX6,
DDX60, DDX60L, DENND11, DGKH, DHX58, DICER1, DIP2B, DMXL1, DNAJC10, DNAJC13, DOCK8, DTX3L, ECPAS, EFR3A, ELK4, EP300, EPS15, EPSTI1, ERAP1, ERBIN, FAM111A, FAM111B, FAM120A, FAM91A1, FNBP1,
FNDC3B, FRK, FRYL, GBP1, GBP4, GBP5, GCSAM, GNB4, GOLGB1, GPD2, GVINP1, HELB, HELZ, HELZ2, HERC5, HERC6, HIVEP1, HLA-DQA1, HNRNPU, HOOK3, HUWE1, IFI16, IFI35, IFI44, IFI44L,
IFI6, IFIH1, IFIT1, IFIT2, IFIT3, IFIT5, IGF2R, IKZF2, IQGAP1, IRF7, IRF9, ISG15, ITPR2, ITPRIPL2, JAK2, KIAA1328, KIF5B, KMT2C, KMT2D, KTN1, KYNU, LAP3, LCP1, LIMD1, LNPEP,
LPGAT1, LPP, LRBA, LRRK2, LY6E, LY75, LYN, LYST, MACF1, MAML2, MAP3K2, MAP3K5, MBD2, MBNL1, MCL1, MCOLN2, MED13, MED13L, MGA, MIPOL1, MOB1A, MON2, MREG, MTDH, MX1,
MX2, MYCBP2, MYO1E, MYOF, MYSM1, N4BP1, NBN, NCOA3, NF1, NFAT5, NIBAN1, NIN, NIPBL, NMI, NOTCH2, NR3C1, NSD1, NUB1, NUFIP2, OAS1, OAS2, OAS3, OGFRL1, OSBPL8, OTUD4,
PANK3, PARP10, PARP12, PARP14, PARP4, PARP9, PATL1, PCNX1, PDS5A, PHF3, PI4K2B, PIK3AP1, PIK3C2A, PLCG2, PLEKHA2, PLSCR1, PML, PRKDC, PRR14L, PTBP3, PTPN11, PURB, PUS7L, REV3L, RIC1,
RICTOR, RIF1, RIGI, RLIM, RNF169, RNF213, ROCK1, ROCK2, RPAP2, RSAD2, RTP4, SAMD9, SAMD9L, SCAF8, SETX, SFT2D2, SIGLEC1, SIPA1L1, SLAMF7, SLC9A7, SLFN5, SLK, SMARCA2, SMCHD1, SMCR8,
SMG1, SMG1P1, SMG1P3, SOD2, SP1, SP100, SP110, SPG11, SPOPL, STAT1, STAT2, STK4, STRN, SULT1B1, SYNE2, SYNE3, TACC1, TAOK1, TAP1, TAP2, TASOR, TASOR2, TCF20, TDRD7, TLR6,
TLR7, TMEM131, TMOD3, TNFSF10, TNPO1, TOPBP1, TPR, TRANK1, TRIM14, TRIM22, TRIM25, TRIM38, TRIM56, TRIO, TRIP12, TRPM7, TRRAP, UBR4, UBR5, UGGT1, UHMK1, USF3, USP18, USP24, USP32,
USP34, UTRN, VCPIP1, VPS13A, VPS13B, VPS13C, WDFY3, WDR26, WNK1, XAF1, XPO1, XRN1, ZBTB37, ZBTB38, ZC3H11A, ZC3H12C, ZC3HAV1, ZCCHC2, ZDHHC20, ZDHHC4P1, ZFYVE26, ZMAT3, ZNF217, ZNF587, ZNFX1
